Organism: Homo sapiens
Source: miEAA, NPInter mature

microRNAs (1):
- hsa-miR-200c-3p

microRNA set: hsa circ 0091702
